Compound: pirenzepine
Species: Homo sapiens
Database: DrugCentral

Targets (6):
- ADORA3 (adenosine A3 receptor): pIC50 7.66; gpcr
- CHRM1 (cholinergic receptor muscarinic 1): antagonist; mechanism of action; pKi 7.68; gpcr
- CHRM2 (cholinergic receptor muscarinic 2): pKi 6.76; gpcr
- CHRM3 (cholinergic receptor muscarinic 3): pKi 6.61; gpcr
- CHRM4 (cholinergic receptor muscarinic 4): pKi 7.12; gpcr
- CHRM5 (cholinergic receptor muscarinic 5): pKi 6.55; gpcr
